Organism: Xenopus laevis
Source: Gene Ontology annotations
Aspect: molecular function
Evidence codes: IEA electronic annotation

Genes annotated directly: enables, IEA (5):
acox1.L acox1.S acox2.L acox3.L acoxl.L

GO term: acyl-CoA oxidase activity
Catalysis of the reaction: a 2,3-saturated acyl-CoA + O2 = a (2E)-enoyl-CoA + H2O2.
Identifier: GO:0003997
Parent terms: is a oxidoreductase activity, acting on the CH-CH group of donors, oxygen as acceptor
